# AGL16 binding targets

Organism: Arabidopsis thaliana
Source: Plant Cistrome DAP-seq (O'Malley et al. 2016)
Assay: DAP-seq on native, methylated leaf genomic DNA
Peaks: 691
Target rule: peak summit from 1,000 bp upstream to 200 bp downstream of the gene start

Genes with a peak near their start (177):
A/N-InvA, ADK1, AGL30, AGL38, AGL41, ALDH10A8, AO4, AP3, AT1G01270, AT1G01870, AT1G04720, AT1G04778, AT1G08210, AT1G10745, AT1G13380, AT1G14560, AT1G16690, AT1G17670, AT1G19110, AT1G22180, AT1G22460, AT1G26300, AT1G32600, AT1G45229, AT1G45242,
AT1G47330, AT1G50659, AT1G54530, AT1G56140, AT1G56555, AT1G58420, AT1G63290, AT1G68600, AT1G74140, AT1G77570, AT2G01010, AT2G01023, AT2G01740, AT2G07020, AT2G08986, AT2G19460, AT2G21260, AT2G21690, AT2G21700, AT2G23680, AT2G25169, AT2G31725, AT2G32295, AT2G35030, AT2G35615,
AT2G37070, AT2G39530, AT2G45500, AT3G03170, AT3G06440, AT3G13140, AT3G16230, AT3G20015, AT3G24020, AT3G28170, AT3G28550, AT3G28956, AT3G28958, AT3G29170, AT3G29410, AT3G43660, AT3G44810, AT3G45110, AT3G48240, AT3G49420, AT3G51090, AT3G53235, AT3G56200, AT3G57680, AT3G60150,
AT3G61660, AT3G62360, AT4G02180, AT4G02480, AT4G02900, AT4G05340, AT4G10530, AT4G10596, AT4G16140, AT4G16451, AT4G17616, AT4G18970, AT4G35837, AT4G35840, AT5G03285, AT5G03995, AT5G05720, AT5G06060, AT5G06190, AT5G21005, AT5G28052, AT5G38300, AT5G39970, AT5G40190, AT5G42500,
AT5G50090, AT5G50915, AT5G52090, AT5G53020, AT5G53592, AT5G61300, AT5G64030, AT5G65005, AT5G65520, ATE1, BAG1, BPM5, CASP4, CBSX3, CCP2, CCR1, CEG, CHX11, CIP8, CYP703A2, CYP71A15, DEG3, DEG9, DPD1, EGY1,
emb2184, emb2394, EMB93, EMS1, ESP3, FER, FRUCT5, GLR3.4, GRP2B, GSTL3, HR1, HSP18.2, IBR3, ING1, KUP10, LBD35, LTP, MAP70-3, MEE26, MIR390a, MORF3, MPK9, MYB14, NAC083, OHP2,
ORA47, PAP17, PAP20, PAP85, PER4, PP2-B2, PYK10, RHD4, RLP55, SBP3, SHP2, SIAR1, SK10, SSN2, TAP38, TAP46, TBL14, TGG1, TRM9, TUBG1, UFD1, UMAMIT6, UNE1, VDD, WRKY61,
Y14, YLS5

Family: MADS
Product: AGAMOUS-like 16
GEO sample: GSM1925397
